Organism: Pseudomonas aeruginosa PAO1
Source: Gene Ontology annotations
Aspect: biological process
Evidence codes: IEA electronic annotation

Genes annotated directly (1):
- mdlC (benzoylformate decarboxylase): involved in, IEA

GO term: (R)-mandelate catabolic process
The chemical reactions and pathways resulting in the breakdown of (R)-mandelate, the anion of (R)-mandelic acid. Mandelic acid (alpha-hydroxybenzeneacetic acid) is an 8-carbon alpha-hydroxy acid (AHA) that is used in organic chemistry and as a urinary antiseptic.
Identifier: GO:0019596
Synonyms: mandelate breakdown; mandelate catabolism; mandelate degradation
Parent terms: is a mandelate metabolic process; is a monocarboxylic acid catabolic process
